CTD-2012K14.3
Homo sapiens, miEAA, NPInter mature

microRNAs (9):
- hsa-miR-10a-3p
- hsa-miR-10b-3p
- hsa-miR-139-3p
- hsa-miR-185-3p
- hsa-miR-29a-5p
- hsa-miR-29b-2-5p
- hsa-miR-4306
- hsa-miR-4644
- hsa-miR-760
